Organism: Drosophila melanogaster
Source: Alliance of Genome Resources curated wild-type expression

Genes expressed here (6):
- Clk (Clock): (embryonic stage 16, in situ reporter) PMID:19755581; (third instar larval stage, in situ reporter) PMID:19755581; 1 more
- cwo (clockwork orange): (larval stage, in situ reporter) PMID:18375860
- Pdf (Pigment-dispersing factor): (third instar larval stage, immunohistochemistry) PMID:11880353; (larval stage, in situ reporter) PMID:10725392; 3 more
- per (period): (larval stage, in situ reporter) PMID:10842219; (larval stage, in situ reporter) PMID:9254686; 1 more
- tim (timeless): (third instar larval stage, immunohistochemistry) PMID:9254686; (third instar larval stage, in situ reporter) PMID:15664180; 2 more
- vri (vrille): (third instar larval stage, in situ reporter) PMID:10612401; (third instar larval stage, RNA in situ) PMID:10612401

Further genes annotated to more specific terms (3):
cyc, cry, l(2)Mai179

Structure: larval LN period neuron
Neuron whose soma is located in a cluster between the larval optic lobe and the central brain that shows strong cycling of Period (FBgn0003068) expression from 4-5hr old L1 larvae located starting from around 4-5 hours after hatching. There are about 5 neurons per cluster.
Identifier: FBbt:00001913
Parent terms: is a larval pacemaker neuron
Child terms with annotated genes: larval s-LNv neuron (8); larval LNd neuron (2)
